Organism: Mus musculus
Source: Enrichr library MGI Mammalian Phenotype Level 4 2024
Set type: genes associated with a phenotype
Resource: http://www.informatics.jax.org/

Genes (512):
Aak1, Aasdhppt, Abca2, Abcd3, Abi3bp, Ablim2, Ache, Ackr3, Acot2, Acta1, Acy1, Adamtsl4, Adck2, Adipor2, Aff3, Afmid, Agl, Ak3, Alad, Alg11, Alkal2, Anapc5, Ank, Ank3, Ankrd10,
Ap2a1, Ap2b1, Ap4e1, Aph1b, Apmap, App, Aqp1, Ar, Arhgap26, Arid1b, Art1, Asnsd1, Aspa, Atp5po, Atp8b1, Atp9a, Atrn, AU040320, Avpr1a, Bace1, Baiap2l2, Bbs4, Bbs5, Bclaf1, Bcorl1,
Bicd1, Bmpr1b, Brip1, Btbd9, Bub1b, C14ORF39, C1qc, C1ql4, Ca4, Cachd1, Cacna1a, Cacna1b, Cacna1s, Cacng7, Camk2b, Camkmt, Cap2, Casq1, Cav1, Cbarp, Ccdc92, Cd2ap, Cd55, Cd59a, Cd86,
Cdh11, Cdh13, Cdh9, Cdkn3, Cep350, Cfap276, Cgas, Chchd10, Chd7, Chic1, Chn1, Chrne, Chst2, Chsy1, Chsy3, Clcn1, Cldn4, Clec3b, Clp1, Clptm1l, Cntf, Col12a1, Col16a1, Col1a2, Col4a1,
Col6a1, Col6a2, Col6a3, Comp, Copb2, Coq3, Cox4i2, Cox6b2, Cpe, Crebbp, Crebzf, Creg2, Cryab, Crym, Cs, Csmd3, Ctdsp1, Ctf1, Cttnbp2nl, Cxxc4, Cpn1, Cyp17a1, Cyp27b1, D630045J12Rik, Dag1,
Dbn1, Dcx, Des, Dgkk, Dicer1, Dlg4, Dmd, Dmp1, Dnaja1, Dnajc5, Dnajc5g, Dnase1l2, Dnd1, Dnm2, Dpf1, Dpf3, Drc7, Dtl, Dtna, Dtnbp1, Duox2, Duoxa2, Dusp15, Dusp3, Dusp8,
Dync1h1, Ect2, Eef1a2, Eef1b2, Efcab6, Efna5, Eftud2, Eif2b5, Elavl4, Elfn1, Elmod1, Elp2, Emilin2, Emx1, Epb41l1, Epb41l4a, Epha4, Epm2a, Ercc4, Evc2, Exoc3l2, Eya3, Fa2h, Fam114a1, Fam222a,
Fars2, Fbn2, Fbxo41, Fbxo44, Fgd4, Fgf10, Fgf14, Fgf4, Fhl1, Flnc, Fmr1, Foxb1, Foxd2, Foxk2, Frmd5, Frrs1l, Fuca1, Fxr1, Fzd3, Gaa, Galnt17, Gamt, Gars1, Gas7, Gatm,
Gbe1, Gdf5, Ghitm, Ghrh, Gjd4, Gnao1, Gnb2, Golga5, Gpc4, Gpr152, Gpr153, Gpr88, Greb1, Gria2, Gria4, Gsg1l, Gtf2ird1, Hars2, Hc, Hcrt, Hdgfl3, Hmgn3, Hnrnph2, Hottip, Hprt1,
Hspb8, Htr1b, Htr1d, Htr2c, Htr3b, Htra2, Htt, Idi1, Idua, Ighmbp2, Il17ra, Ipo8, Iqsec2, Ireb2, Kbtbd7, Kcna2, Kcnc3, Kctd1, Kdm1a, Klb, Klf4, Klhl31, Krit1, Krt1, Krt2,
Krt25, L1cam, Large1, Lats1, Lbr, Lep, Limch1, Limd1, Lmna, Lmod3, Lpar4, Lrrc3, Lrrc4b, Lsm1, Ltbp4, Ltn1, Luc7l3, Magel2, Mapk8ip2, Mapt, Matr3, Mbd5, Mbnl3, Mcu, Mecp2,
Mib2, Micu1, Minar2, Mir129-2, Mir34a, Mmp2, Mgat2, Mpdz, Mphosph10, Mprip, Mpz, Mrps5, Msantd1, Mthfs, Mtm1, Musk, Mybpc1, Mybpc2, Mybphl, Mydgf, Myh1, Myh4, Myo6, Myom2, Myoz1,
Myt1l, Nacc1, Nadsyn1, Nav1, Ncf2, Ncs1, Ndrg1, Neb, Nectin4, Negr1, Neil2, Nek1, Nemf, Nkx1-1, Notum, Npc1, Nr2f1, Nrcam, Nrdc, Nrxn1, Nsun2, Nt5dc2, Ntaq1, Oaz2, Ofcc1,
Olfml2b, Otub1, P3h1, Pacs2, Padi1, Palmd, Park7, Parp1, Patl1, Pcdh9, Pde4c, Pdxp, Pgam2, Pik3c3, Pip5k1c, Pitx3, Pla2g10, Pla2g6, Plau, Plekha3, Plod1, Pomk, Ppargc1a, Ppfibp2, Ppip5k2,
Ppp2r3a, Ppp2r5c, Prdm10, Prg4, Prkab1, Prkch, Prl3d1, Prom2, Psd4, Psip1, Ptpra, Ptprd, Ptprr, Pmp22, Pycr2, Pygm, Rab11fip5, Rab5a, Rab6b, Rabgap1, Ramp1, Raver2, Rbfox3, Rbm6, Rbp1,
Rhobtb3, Rnd3, Rnf10, Rnf135, Rogdi, Ropn1l, Rora, Rpain, Rps2, Rrs1, Rwdd3, Ryr1, Sack1h, Sacs, Sars1, Scaper, Scn8a, Scrib, Scube3, Scyl1, Sdf2l1, Selenop, Setd5, Sfswap, Sfxn1,
Sgca, Sgcd, Sh3d19, Sh3gl2, Sh3tc1, Sh3tc2, Shank3, Sipa1l1, Slc17a2, Slc18a3, Slc25a46, Slc26a4, Slc27a6, Slc30a4, Slc33a1, Slc6a8, Slurp1, Smarcd3, Smn1, Socs2, Sod1, Sox21, Spata7, Spock1, Spop,
Spred1, Sprr1a, Spry4, Src, Srpk3, Ssbp2, Ssh1, Sstr4, St6galnac3, Stag3, Stim1, Stim2, Stk35, Stmn2, Stx1a, Stxbp5l, Surf1, Syap1, Syce1, Syce2, Syk, Syt7, Syt8, Tacr3, Taf2,
Tafa1, Taok1, Tardbp, Tbc1d7, Tcf4, Tenm4, Tex2, Tex29, Thra, THUMPD3-AS1, Timm23, Timp2, Tle4, Tmem131, Tmem138, Tmem184b, Tmem45a, Tmem50b, Tnc, Tnf, Tnfaip1, Tnfrsf11b, Tnfrsf1b, Tnks, Tnrc6b,
Tor1a, Trappc9, Trdmt1, Trdn, Trim32, Trim67, Trip13, Trit1, Trmt1l, Tubb2a, Tubb4a, Ubash3a, Ube2a, Ube3b, Uchl1, Ush1c, Vcp, Vdr, Vopp1, Wdfy1, Wdr24, Wdr37, Wdr47, Wdr81, Xpnpep3,
Xrcc5, Zfp106, Zfp329, Zfp445, Zfp503, Zfp512, Zfp746, Zmpste24, ZNF174, ZNF469, Znhit1, Zscan12

Gene set: Decreased Grip Strength MP:0010053
